Organism: Homo sapiens
Source: miEAA, GO Annotations indirect mature

microRNAs (175):
hsa-miR-1-3p, hsa-miR-100-5p, hsa-miR-103a-2-5p, hsa-miR-106a-5p, hsa-miR-106b-5p, hsa-miR-1226-5p, hsa-miR-124-3p, hsa-miR-1249-5p, hsa-miR-1252-5p, hsa-miR-1253, hsa-miR-125b-5p, hsa-miR-1273h-5p, hsa-miR-1291, hsa-miR-1321, hsa-miR-1468-3p, hsa-miR-146a-5p, hsa-miR-149-3p, hsa-miR-155-5p, hsa-miR-16-5p, hsa-miR-17-3p, hsa-miR-17-5p, hsa-miR-1827, hsa-miR-18a-5p, hsa-miR-191-5p, hsa-miR-1914-3p,
hsa-miR-193b-3p, hsa-miR-194-3p, hsa-miR-205-5p, hsa-miR-206, hsa-miR-20a-5p, hsa-miR-20b-5p, hsa-miR-21-5p, hsa-miR-211-5p, hsa-miR-24-3p, hsa-miR-30a-5p, hsa-miR-30b-3p, hsa-miR-30b-5p, hsa-miR-30c-5p, hsa-miR-30d-5p, hsa-miR-30e-5p, hsa-miR-31-5p, hsa-miR-3150b-3p, hsa-miR-3160-3p, hsa-miR-3173-5p, hsa-miR-3174, hsa-miR-3175, hsa-miR-3179, hsa-miR-3180-5p, hsa-miR-3184-5p, hsa-miR-3192-5p,
hsa-miR-3202, hsa-miR-320a-3p, hsa-miR-328-3p, hsa-miR-329-3p, hsa-miR-335-5p, hsa-miR-345-5p, hsa-miR-3609, hsa-miR-3612, hsa-miR-362-3p, hsa-miR-3663-5p, hsa-miR-3689a-3p, hsa-miR-3689b-3p, hsa-miR-3689c, hsa-miR-3689d, hsa-miR-374a-5p, hsa-miR-377-5p, hsa-miR-3910, hsa-miR-3941, hsa-miR-423-3p, hsa-miR-423-5p, hsa-miR-4256, hsa-miR-4261, hsa-miR-4311, hsa-miR-4443, hsa-miR-4475,
hsa-miR-4476, hsa-miR-4487, hsa-miR-4496, hsa-miR-4510, hsa-miR-4536-5p, hsa-miR-4684-5p, hsa-miR-4690-5p, hsa-miR-4706, hsa-miR-4728-5p, hsa-miR-4739, hsa-miR-4749-5p, hsa-miR-4756-5p, hsa-miR-4762-3p, hsa-miR-4784, hsa-miR-4789-3p, hsa-miR-4796-3p, hsa-miR-4797-3p, hsa-miR-485-5p, hsa-miR-490-3p, hsa-miR-5194, hsa-miR-519a-3p, hsa-miR-519b-3p, hsa-miR-519c-3p, hsa-miR-519d-3p, hsa-miR-520a-5p,
hsa-miR-525-5p, hsa-miR-526b-3p, hsa-miR-548ah-5p, hsa-miR-548an, hsa-miR-548p, hsa-miR-552-3p, hsa-miR-558, hsa-miR-5681a, hsa-miR-5692b, hsa-miR-5692c, hsa-miR-580-5p, hsa-miR-603, hsa-miR-6073, hsa-miR-6086, hsa-miR-6124, hsa-miR-6127, hsa-miR-6129, hsa-miR-613, hsa-miR-6130, hsa-miR-6133, hsa-miR-6134, hsa-miR-6499-3p, hsa-miR-650, hsa-miR-6505-5p, hsa-miR-6507-3p,
hsa-miR-651-3p, hsa-miR-6512-5p, hsa-miR-652-3p, hsa-miR-6731-3p, hsa-miR-6731-5p, hsa-miR-6734-5p, hsa-miR-6738-5p, hsa-miR-6760-5p, hsa-miR-6768-5p, hsa-miR-6770-5p, hsa-miR-6775-3p, hsa-miR-6779-5p, hsa-miR-6780a-5p, hsa-miR-6785-5p, hsa-miR-6797-5p, hsa-miR-6799-3p, hsa-miR-6799-5p, hsa-miR-6815-3p, hsa-miR-6825-5p, hsa-miR-6826-5p, hsa-miR-6834-5p, hsa-miR-6843-3p, hsa-miR-6844, hsa-miR-6848-3p, hsa-miR-6851-3p,
hsa-miR-6851-5p, hsa-miR-6873-5p, hsa-miR-6876-5p, hsa-miR-6878-5p, hsa-miR-6880-5p, hsa-miR-6883-5p, hsa-miR-6884-5p, hsa-miR-7106-5p, hsa-miR-7111-5p, hsa-miR-744-5p, hsa-miR-766-5p, hsa-miR-7845-5p, hsa-miR-7847-3p, hsa-miR-7851-3p, hsa-miR-8085, hsa-miR-8485, hsa-miR-877-3p, hsa-miR-877-5p, hsa-miR-889-3p, hsa-miR-9-5p, hsa-miR-921, hsa-miR-92a-3p, hsa-miR-93-5p, hsa-miR-942-3p, hsa-miR-96-5p

microRNA set: cellular hyperosmotic response (GO:0071474)
